Organism: Mus musculus
Source: Alliance of Genome Resources disease annotations
Evidence codes: IEA electronic annotation

Associated genes (2):
- Auh (AU RNA binding protein/enoyl-coenzyme A hydratase): implicated via orthology, IEA based on AUH (Hsa), CG8778 (Dme)
- Echdc2 (enoyl Coenzyme A hydratase domain containing 2): implicated via orthology, IEA based on CG8778 (Dme)

Disease: 3-methylglutaconic aciduria type 1
A 3-methylglutaconic aciduria that has material basis in homozygous or compound heterozygous mutation in the AUH gene on chromosome 9q22.31.
Identifier: DOID:0110002
Synonyms: 3-methylglutaconic aciduria type I; 3-methylglutaconyl-CoA hydratase deficiency; 3MG-CoA hydratase deficiency; AUH-RELATED DISORDER; MGA1; MGA type I
Parent terms: is a autosomal recessive disease; is a 3-methylglutaconic aciduria
